# Anoxia-Ischemia, Cerebral

Organism: Homo sapiens
Source: DisGeNET, curated associations
Class: Disease or Syndrome

Associated genes (5):
- HIF1A (hypoxia inducible factor 1 subunit alpha): score 0.30; CTD; 1 papers
- IRAK1 (interleukin 1 receptor associated kinase 1): score 0.30; CTD; 1 papers
- NOS2 (nitric oxide synthase 2): score 0.30; CTD; 1 papers
- VEGFA (vascular endothelial growth factor A): score 0.30; CTD; 1 papers
- IRAK4 (interleukin 1 receptor associated kinase 4): score 0.30; CTD; 1 papers

UMLS: C0752307
